Cell type: B cell, Lymphoid tissue, Follicular Lymphoma
Species: Homo sapiens
Database: CellMarker 2.0
Cell Ontology: CL:0000236
Papers: Follicular lymphoma. Nature reviews. Disease primers 2019 (PMID 31831752)
Tissue: Lymphoid tissue
Condition: Follicular Lymphoma

Marker genes (3):
- AICDA (activation induced cytidine deaminase): reported as AID; review (PMID 31831752)
- BCL6 (BCL6 transcription repressor): review (PMID 31831752)
- MME (membrane metalloendopeptidase): reported as CD10; review (PMID 31831752)
